Gene list: GOBP_PROTEIN_INSERTION_INTO_MITOCHONDRIAL_INNER_MEMBRANE_FROM_MATRIX
Species: Homo sapiens
Database: MSigDB 2026.2.Hs, GO biological process
Description: protein insertion into mitochondrial inner membrane from matrix
Exact source: GO:0032979

Members (5):
BCS1L COX18 MAIP1 OXA1L TMEM126A
